KMRC20
Homo sapiens, Harmonizome dataset CCLE Cell Line Gene Expression Profiles

cell line derived from kidney (Cancer Cell Line Encyclopedia)

Set type: cell line
Association: gene-cell line associations by differential expression of gene across cell lines
Measurement: gene expression by microarray

High expression (248):
SLC4A4, UGT3A1, ACTR3C, PSAP, ZC3HC1, SLC41A2, LRRC61, LOC100287576, CHCHD3, KCP, ZBED10P, LOC286083, EVC2, NDUFB2, RARRES2, TSPAN12, DGCR11, CNTN6, IGFN1, KBTBD11, TMEM141, TMEM60, ZNF746, BHMT2, KANSL1L,
LINC00488, MPC2, SPX, ADGRG1, TMEM144, CYP2C8, TNPO3, DGCR5, ABRA, BLZF1, BET1, WDSUB1, DUS4L, CYREN, RWDD3, SULT1C2, NOCT, COG5, IP6K3, CDR2, RRAD, GPR107, SLC37A3, ACSL1, LOC729970,
FNIP2, CISD1, TSPAN33, EXOC4, ELOVL7, CFAP221, ADH5, MNS1, DMGDH, FASTK, HMOX1, NR1H4, SLC17A2, ANKIB1, GAL3ST1, LACTB2, PSMC2, FAM149A, PRKAA2, GUCY1B1, CNPPD1, IFT22, WASL, CP, SLC48A1,
ANXA4, PLIN2, SLC39A1, NUPR1, GAS2L3, SLCO2B1, PPP1R37, ADORA1, TMEM234, ADAM9, SLC25A40, ACBD5, MASTL, RIT1, KRTAP9-9, SPATA1, TTC39A, UGT1A8, MSR1, TMEM192, ZNF367, ADCK2, CATSPER3, HOGA1, GTF2H1,
SGK2, MACROD2, GUCA1C, CDKL1, PMM2, RAPGEF3, ANXA2P3, SPINK13, GATAD1, LSMEM2, FNIP1, EHHADH, IRF5, BRINP2, CLSTN2, HSD17B14, SLC4A2, CFLAR-AS1, PAPLN, PGBD5, AIG1, ATOH8, CDHR1, CDH16, BHMT,
FBXO17, RPGRIP1L, RAP1GAP, ESYT2, MAT1A, STX3, ALPL, SGCE, OOSP2, DYNC2I1, RAD54B, ACTL8, TLR3, UXS1, AFF1, SEMA5B, LCE2B, AKR1B1, CLCA3P, EGOT, WASHC4, LRP2, PAX2, TMEM243, PPP1R9A,
BEND7, LEPROTL1, KLHDC10, HABP4, ATP6V1F, HKDC1, LOC100132735, CRYAB, DPP4, DLD, TSKU, MET, SLC12A8, PPP2CB, CC2D1B, ERICH6, CBLL1, AMELX, CRYGB, GALNT14, FRK, SLC25A13, LOC100422737, UBAP1, SERPINA12,
CTAGE11P, WHAMM, EVC, CERS2, PSORS1C3, SYT13, THAP5, WDFY3, FLG2, RINT1, SMPDL3A, LOC100506860, TLCD4, MYO3A, DYNLT1, GPR15LG, LOC171391, GLIS2, NR0B1, SYNE1, NPB, FBXO27, LOC645188, TRPC3, MAEL,
CFAP46, LOC100506922, CRYZ, HIPK2, RBPMS, UBE2H, IGSF11-AS1, CR1L, RRAGC, ING3, BKGD, CARMIL1, RNASET2, BRI3, C1S, SMTNL2, BRD7P3, ORC5, TBL1X, LRRC18, ENPEP, KRIT1, PLEKHA2, CRIP3, PIR,
SPP1, CTSD, CFAP97D1, SULT1A1, SYTL3, PLA1A, SLC66A1, RLIG1, AGBL3, COPB1, PALS2, GNPDA1, RNF14, SLC35F6, ZXDA, REPIN1, SLC6A1, ZNF395, UBD, ASAH1, DNAJC30, TMEM14B, ALDH18A1

Low expression (235):
INTS15, DOT1L, SPZ1, CCDC120, DHPS, MARCHF9, MAP2K7, CLEC12A, KCTD1, XAB2, IZUMO1, CACTIN, SLIRP, ALLC, AREL1, FAM32A, LENG1, HCG26, C1QTNF12, RBP4, AVIL, CIPC, GAST, PLA2G2E, ACSF2,
LOC100505664, PER1, INTS1, MPND, TMEM132B, COXFA4L2, TTC5, SIRT6, CBX8, KCND3, MAP2K2, HMG20B, SEMA3D, PWRN1, GCDH, NIPAL3, PHOSPHO1, HIF1A, C1QC, DDX24, RABGGTA, MYO9B, NOSIP, GNLY, RAD54L2,
RNF123, TMEM107, MAP1S, SLC9A3-OT1, AIP, HCN1, GSTP1, TESK2, RPL36, PNP, FSIP1, DHX33, OR3A2, ZNF295-AS1, CDC34, PIP5K1C, LOC283038, NISCH, TRPC2, LIM2, KRT5, R3HDM4, ZFP90, GP9, INSL4,
ABHD1, NRDE2, GNL1, FARSA, PITPNC1, MPV17L2, IGSF9B, GRHL2, MSTN, DCHS1, FAM170B, EEF2, ELOF1, LOC100507642, WDR54, LOXL3, FAM187B, MMP17, RBMY3AP, COPE, DRP2, CATSPERB, LOC100128993, ZNF57, WDR48,
DDB2, HTR1D, KLC1, BRD4, JARID2, MTMR9LP, ZNF490, NWD2, AMH, GGT6, FBXL18, COL17A1, ATRIP, EIF3G, IER5, INO80C, MAPK8IP1, MBD3, CLEC2L, UBA52, MYADM, GTPBP3, SLC4A8, ONECUT3, SHKBP1,
BZW2, RBMY2FP, SLC1A7, LGALS9, ZNF540, TSSK1B, RAD23A, TRAV10, JARID2-AS1, FRAT1, EOMES, NARF, WNT9B, MYCN, MTA1, GFAP, KIF2B, CRELD1, CDC37, TOX4, MARK3, HSP90AA1, SHQ1, LOC100133039, NUFIP1,
TIMM29, NPW, TMED10, ISY1, KLHL28, CLPP, SPATA22, FBXO33, OXSR1, YLPM1, KBTBD6, LYZL6, LOC100506107, GPD1L, VWF, INMT, SCD5, LRIT1, USP22, PHF14, BICRA, SPIB, YJU2, LIN28B, H2BC3,
POMT1, LOC100505784, APBA3, EIF3B, KDM4B, EAPP, MSANTD1, EDNRB, NRL, MRPL54, KDM5B, ARID5B, ARHGAP44, LINC01553, GNL3, NCBP3, UBP1, SECTM1, MAD1L1, TDH, PROX2, PEG3-AS1, MATN3, RAMP1, IFNK,
GLCCI1, GTF2A1, FXYD7, ZNF677, ZNF317, BRAT1, ZSCAN22, MATCAP1, MLLT1, NCOA3, GSTZ1, ZNF559, MICOS13, PGBDF, DMAC2L, IER2, TSPYL2, ZDHHC4, CKB, TMED1, FANCM, ANKRD35, WIPI2, SLC6A9, LTBP4,
SSBP4, UPF1, FAM234B, TNNI3, POLR3GL, POGLUT1, STAR, RAVER1, FABP4, ARF6
